positive regulation of receptor signaling pathway via JAK-STAT
Gallus gallus, Gene Ontology annotations

Any process that activates or increases the frequency, rate or extent of the JAK-STAT signaling pathway activity.

Identifier: GO:0046427
Synonyms: up regulation of JAK-STAT cascade; up-regulation of JAK-STAT cascade; upregulation of JAK-STAT cascade
Parent terms: is a regulation of receptor signaling pathway via JAK-STAT; is a positive regulation of receptor signaling pathway via STAT
Regulates: positively regulates cell surface receptor signaling pathway via JAK-STAT
Child terms with annotated genes: activation of Janus kinase activity (1)
Aspect: biological process
Evidence codes: IBA biological aspect of ancestor; IEA electronic annotation

Genes annotated directly (3):
- IL10 (interleukin 10): involved in, IBA; IEA
- PRL (prolactin): involved in, IBA; IEA
- KIT (KIT proto-oncogene, receptor tyrosine kinase): involved in, IBA; IEA

Genes annotated directly: involved in, IBA (4):
- GH (growth hormone)
- GHR (growth hormone receptor)
- IL26 (interleukin 26)
- LEP (leptin)

Genes annotated directly: involved in, IEA (10):
- CYP1B1 (cytochrome P450 family 1 subfamily B member 1)
- USP1 (ubiquitin specific peptidase 1)
- ERBB4 (erb-b2 receptor tyrosine kinase 4)
- EP300 (E1A binding protein p300)
- CALM1 (calmodulin 1)
- CRLF3 (cytokine receptor like factor 3)
- NOTCH1 (notch 1)
- HES1 (hes family bHLH transcription factor 1)
- WDR48 (WD repeat domain 48)
- IL10RB (interleukin 10 receptor subunit beta)

Further genes annotated to more specific terms (1):
JAK2
